intermediate stratum of r9BI
Mus musculus (genes given as human orthologs), Harmonizome dataset Allen Brain Atlas Adult Mouse Brain Tissue Gene Expression Profiles

Set type: tissue
Association: gene-tissue associations by differential expression of gene across tissues
Measurement: gene expression by in situ hybridization

High expression (1285):
MARCHF10, TADA3, UNC93A, CCDC43, ETV3, MED8, PTDSS1, MRPS2, TANGO6, CCDC66, SHOC2, BRAT1, SLC39A9, HELZ, TMED5, MEA1, FOXI2, RBKS, ASB2, RAI1, CCDC110, MLXIP, LCMT2, MYPOP, CTBP1,
HSCB, RTKN2, SLC22A15, CTSW, GUK1, APC2, SMU1, PLXNB3, PEX11B, TAAR2, LIPT2, SRXN1, PDE8A, ZNF513, EIF5, BPNT2, KLHL12, PPP2R1B, ASPN, KREMEN2, COX6A1, FANCA, SLC27A2, CHM, SELENOV,
CCT8, CD302, IHO1, ATG4B, GEMIN5, PLEKHM3, FAM174A, BORCS8, COPG2, TMEM230, RBBP5, NAPG, TTC9, MRPL22, TTC1, ATP6V1H, CIMAP1A, RAN, VRTN, SRARP, PREP, EEF2, RCL1, ZNF408, SULT4A1,
SDHD, ST8SIA4, WDR81, AGPAT3, TIE1, SPOCK2, NPVF, PPP2R3C, CRADD, IKZF1, ELF4, SLC12A8, ATP5F1A, VCPIP1, EVX1, OLFM4, ATP5F1C, PTCRA, MC3R, RIT1, B4GALNT2, FASTKD2, DDR1, DUT, DEXI,
MTMR3, H3C8, TMF1, TRAP1, ATP6V0B, MSH6, HGH1, DRAP1, FBXW2, FAM221A, HSF4, NDUFAF2, CENPK, PHKG1, TMEM139, UBE2O, TEX28, NRCAM, RAB3GAP2, CCDC90B, KCP, MAD1L1, BMPR2, ADHFE1, TINAG,
TMC4, GPER1, SUPT3H, ZNF502, VNN1, MR1, TYW3, BDP1, MMP19, ERAS, APBB2, APOL6, HTRA2, GREB1L, EPPK1, PTGDR2, KPNB1, ARHGAP44, PADI2, CNOT11, ELMOD3, CDC5L, OR6S1, XK, ADCY3,
SLC25A25, TAFA5, PSMB6, ZNRD2, SINHCAF, MON1A, KRT4, FAM217A, MKI67, MAP4K4, RUSF1, MINDY1, TGM5, ZW10, KATNBL1, KRT35, FECH, SPATA32, CSDE1, ZNF251, ABRAXAS2, GAB1, IRAK1, LIN52, CLCN3,
COPS6, AKT1S1, RSPO3, CCER1, TRPV1, CNDP1, NIPAL4, ME3, TLE6, ANKRD61, HMGA1, LRRIQ4, AQP9, SLX4, TRMT11, SLC27A4, KAT7, SLC35B4, RTN2, CBY1, CEPT1, FGF20, LRRC15, TASL, DENND2C,
MRTFA, TOP2A, TADA2B, SLC5A6, ATP6V1B2, CDC42BPB, ESS2, BPIFA3, YARS1, SYCP3, SEMA4C, MCM9, CAPN3, EMC8, SNF8, CHP1, MDGA1, C10orf71, NODAL, BIN1, GRB14, NME2, NDUFAF1, KLHDC10, PDPN,
SLC16A10, BBS2, ADTRP, YWHAB, SLCO2A1, ARHGEF17, DERL3, MARCHF5, SPRR1A, TRAPPC1, FAM170A, PLEKHS1, RND2, UCK1, ST3GAL3, SLC10A6, ABCB8, SPATA20, NT5M, VSIG1, UROD, ATG4C, ARMCX5, MTAP, VEGFB,
CASP8AP2, USP35, GIMAP8, SNCG, UQCRFS1, FAM170B, CABP4, SEC16B, AGPAT2, LAMTOR2, ANKRD46, ENTREP1, CCDC185, DEPDC7, TP53I13, TMT1A, DDRGK1, TECR, KLF1, TMEM192, TMUB2, TWNK, LY75, GPRIN2, NUDT18,
NDUFAF5, YJU2B, CCDC47, ABCF1, HDHD3, TRAF7, PGP, SLC35F6, GOT2, SLC25A3, SACK1H, CD80, LVRN, TMEM160, HS3ST1, KBTBD3, IPMK, PNLIPRP1, JUND, TAS2R38, EMD, MEN1, GLT1D1, CD46, GNG11,
VPS35L, TMEM114, DCAF8, TMEM250, CDC50B, TTC34, TBX21, IL12RB1, CEP57, UBR4, ZNF786, C2orf42, MYC, CADM4, SLC25A34, PRKAB1, SEC23IP, CEP164, CDK5RAP1, KIAA2013, FBXW9, YTHDC2, ESF1, ZNF665, SZT2,
SPMAP2, PLD5, ABTB2, DIS3L, CMSS1, CRYGS, ABCF2, APC, RBFA, SACK1E, HLF, TTLL12, HOGA1, COPS9, SUCLA2, PTPRT, TTC27, C1QTNF6, BBC3, CNIH3, OSCP1, APAF1, RAB7A, ADM, JKAMP,
DISP2, GRAMD2B, MOSPD3, TIMM22, KIF26B, SPOPL, LRRC8C, SH3BP5L, RSAD2, CPSF2, RASGRP3, BRDT, PATL2, PRSS42P, RFT1, BDKRB2, SIN3A, FUT4, CLINT1, CDCA4, RARA, FXR1, SMIM12, WNT8B, AIFM2,
PTK7, BARX2, FGF13, CPN2, SURF1, TRAK1, AIF1, CCKAR, PRPH2, COX4I1, RTL3, ZNF579, SEH1L, LIN54, STX17, STARD4, INO80D, FAM209B, DHX37, PHB1, RAB11FIP5, SMAP2, ASB11, TLR5, SPESP1,
RNF222, ZMAT3, SLC25A11, ZNF628, DNAI7, SNAP91, JAK3, PSMC6, EPS8L3, FGF19, TSGA10, ABCC2, LIN9, TLCD3A, HOXA9, ANGPTL6, BRICD5, NDRG3, HMX3, EFTUD2, R3HCC1L, FRMPD1, SLC12A7, AZIN2, RANBP1,
NOC3L, KANSL2, EPGN, TAF13, NACC1, TIMM23, LRRC34, CRPPA, WNT10B, PASK, DHRS13, SPATA3, CDC16, KCNA3, INSIG1, NEURL4, PRKRA, THOC5, SIGMAR1, WNT1, THEM5, TBC1D19, PRDM10, TMEM43, EIF3F,
PRKD1, C17orf75, UBA3, NUCB1, WDR70, AURKA, MBD4, GGT6, UBE2V2, MAP3K11, KPNA1, ZP2, ZC3HAV1L, ATP2C2, RHOJ, PDE4B, IMP3, DCUN1D1, XPNPEP2, HLX, PRPSAP2, TSHB, WFIKKN1, TXNIP, KLHL15,
GPSM3, TNFRSF12A, DIO1, PHAX, NRG3, RBM19, IFT74, TMED4, IL21, AURKAIP1, MYOT, SLC10A5, PREB, CD5L, REEP5, SNX19, GSR, PARPBP, YPEL4, TIPARP, FAM216B, SCAMP3, ABHD10, WDR7, NAE1,
APP, IRF9, PLA2G4D, OPTN, ZNF750, OAS3, ZSCAN22, THY1, CNR2, GREB1, KIN, SLC25A39, FIG4, PRODH2, STX19, ARHGEF10L, PSMA5, SLC35B2, ATP5MF-PTCD1, SYT8, NDUFS8, LAMP1, MOCS2, TRAM2, C6orf15,
GPR37, RPUSD4, F11, ZNF174, PAX4, TBC1D9B, EIF4ENIF1, MPP1, ADAM19, MTMR2, ATP5PB, FBXO28, OXSR1, RRP36, SEPHS1, GALNT1, DCTD, MRPL19, PARD6G, BACH2, MGARP, CDC50A, CPAP, DMP1, CHID1,
COA3, FAM111A, HERC6, KIF1A, DDX1, KCNJ16, TCFL5, TMEM52B, HMGB4, PPP1R14D, ZBTB6, PLK1, POC1B, LMX1A, CLCN2, OR52L1, SPRYD3, CALML5, ELAVL2, MCM3, PEX11A, NPC1L1, TRAF5, TLR8, RPS16,
EPB41L3, NFE2L2, PLG, HUS1, MTCL3, APBA1, PARVB, GUCY1A2, SECISBP2, SIGLEC9, RPP40, OTOG, ARL2, DAXX, ACTA2, SEPTIN4, UBALD2, RTL5, PRLHR, SAXO1, EDIL3, ZNF341, OLIG3, MYB, MSH5,
PYGO2, SLC25A10, NUS1, STK32A, CPTP, LSAMP, ROS1, PWWP3B, PMM1, SPDYA, ANGPTL2, NR1D1, SHISAL2B, CLASP1, UTP6, DSE, EIF1AD, PGCKA1, DDX11, EPS15, PSMD11, HLCS, PSMD13, ADCY7, ERMARD,
YWHAG, EEA1, GBA1, TUBE1, RASSF5, SEC31A, STX12, BATF2, LETM2, ZNF503, LIPI, XKR5, PHOSPHO1, STAT1, ADD2, SLU7, DIP2A, SPACA7, SLIRP, ROMO1, HGS, RGN, ZMYND8, SYN3, C3orf38,
CENPP, HEXA, FDXACB1, ACSM4, ATG14, MED19, TPCN2, RHBDF1, OCM, ANKLE1, QKI, IFT22, OGFOD3, DMAC2L, KLHL26, SDR39U1, HDAC3, ADAMTS10, ZFP41, C16orf78, RTL8B, ACACA, WNT2B, TUBB1, ADSS2,
FJX1, MATCAP2, TULP4, BRSK1, KXD1, SNAP29, STXBP1, ALX1, SFRP1, SLC35A5, DNAJB12, BHMT2, MYO9B, STRAP, MAP4K5, RNF208, SUMO1, DUS4L, ALDH1A3, FBXO17, GATAD1, ASB5, GET1, KLHL25, FGGY,
SLC38A1, YWHAH, IMPG2, MGAT2, PTAFR, VPS26C, BIN3, ACAD9, BIVM, TFRC, MOGAT1, PHKG2, ESR2, MEOX1, VSX2, CCL17, CSTB, DMBX1, ZBTB1, DHRS9, TRIP13, NDUFA9, GALNT15, STX11, PSMA6,
GOT1, ODR4, ISCU, MAML3, C1GALT1C1, ODF2L, PODNL1, WEE1, TEDC2, MROH1, ADCY10, POU4F3, KGD4, ZFTRAF1, GTF2A2, CYBC1, LRRC49, ITPR3, BCL2L12, ELOC, TRAPPC8, BEX3, VAX1, LETMD1, FIMP1,
DOK4, DYNLT2B, LRP11, PPFIBP2, AANAT, SAMHD1, CRISPLD2, UTP3, PLEKHM1, IL20RA, GJD2, SPEN, PSMA7, PRRX2, DPYSL4, IL21R, PPP1R7, MS4A6A, MSH3, KLHDC2, ZNF385B, NDUFV1, WDR74, UCHL1, PMPCA,
SSNA1, TFDP2, MGST3, UEVLD, VAMP1, DRC10, BACE2, CRH, SPARCL1, ARRDC2, ATRX, PTPN18, UBE3C, TEAD4, FKTN, KCNG1, NKPD1, TMEM140, TOR1AIP2, GSX2, ALG9, POLR1C, ATP6V0E2, DTX1, ABCB11,
CYP26B1, COG7, XTBD1, C9orf40, TBX10, HMGCS2, MROH6, MOK, CD5, NDUFC1, SNX32, S100A4, CCT2, FADS3, NDUFA2, QPRT, MAPK9, KCNK10, TPST2, ZBTB42, KCNA1, TFPI, PDK3, KMO, TMCO5A,
PSKH1, TPPP3, SLC15A3, IQSEC3, ABCD4, HACD1, LOC100505478, ARSA, LRRC8E, FBXO44, ATP6V1E1, MBD3L1, GPATCH2L, ISCA2, OAZ2, REM1, CLHC1, PHLDB2, METTL26, TNFRSF11B, SLC22A23, DOP1B, MRPL39, APOOL, EPB41L1,
PRDM2, THUMPD2, EIF3D, CLTB, BTD, MRPL32, ZNHIT2, BMP5, FBXL21P, CD1D, PTS, TAF11, ATP9B, SHANK2, GUCA2A, AKNA, S100A16, FAM124B, TBATA, PLK3, SPNS2, MTF1, MAP3K20, CSK, HYPK,
IL10RA, ARL5B, FAM163A, ENTR1, PLXNA3, NRF1, CALCB, COX7B, TAGLN3, AUH, SDR16C5, VPS11, LCP2, SERAC1, ZFAND2B, NDST2, BEND3, SH3RF3, TREML2, FGB, DNAH11, COPRS, PCDHGB1, PKD1L2, SLC25A31,
MPHOSPH8, VAPA, STK35, ABCC6, G6PD, DHX9, SPATA7, UTP14C, SERPINA3, HEMK2, ENO1, MMAA, SACM1L, MRE11, METTL24, ATG9A, RIMS4, LOC100132146, TEX55, LMOD3, NOX3, UBE2E2, TXNDC8, IKZF2, CAPNS1,
PDE6C, TLN1, RBBP4, TSC22D4, BCAP31, MAST4, C21orf91, ZSCAN29, TPRKB, GTF3A, FRS3, ATP1B4, FSD1, SGSM3, SLC38A4, SLC38A2, JAM2, COL2A1, SLC11A2, C3orf52, PRSS21, TNNT2, EPPIN, ACOX2, SP2,
GNA13, MCRIP2, HMX1, TTC39A, GAS2L1, SAG, DND1, MIF, SEZ6L2, RAX, SRP54, GBE1, TJP3, HSPD1, ZBP1, RNF139, NUP133, MYF5, KCNJ12, SLC7A1, COL22A1, MLXIPL, SETBP1, ZNF358, PITPNM3,
ANK1, HECTD2, SHE, ZHX1, ULBP1, SYCE2, SCARB1, TGFB3, MMEL1, RAB3GAP1, C4orf50, RPP30, PCYT1B, CREB3L1, GOLGB1, KLHL24, ZSWIM9, MAP6, DYNC1LI2, DDT, MGME1, SLC4A8, NDUFV2, OR10C1, KRT32,
RBIS, PRKAA1, DLX5, FAM168B, ABCA2, REG3G, C1orf116, C1orf210, PLBD2, PPP1CB, DMWD, ZNF275, ETAA1, ERCC5, DNMT3A, VCP, KLC1, TAMM41, SLURP1, SIPA1L2, MGAT4B, BTF3L4, RBM38, SEMA4A, DAP3,
MAGEB18, TCEA3, CFAP20, PIP4P2, NEB, TMEM60, COLEC12, IDH3G, OLIG2, MUM1, EIF2S2, CHMP2A, DMAC2, SLC6A15, MOB3B, REEP1, LRRC8A, KLHL27, ZNF687, FNBP1, AQP11, MYO1F, NALF1, OPTC, PAQR7,
KLC2, MAEA, YPEL5, SFRP2, SEC16A, CMPK2, LRRC73, CCNE2, ACSL1, DRAXIN, IGF2R, FIBIN, MFSD6, P2RX6, NFIC, TATDN3, C9orf72, CER1, ANKRD55, SMARCA5, TCF25, C2CD2, FOLR2, MFSD2B, PLA2G4A,
COIL, CRYAB, UGP2, IQSEC1, GPN3, SNTG1, CRB2, TESK1, IQCK, MCF2, CD300LG, DENND3, UBA7, MRPL17, NFATC2IP, COQ5, ADCY9, FRMD4B, SMIM23, LTF, COLGALT2, ADAMTS6, FMN1, KAT5, SLC2A3,
ANAPC2, SH3BGRL2, SMPD1, ALOX5, HMBOX1, AMPD1, MAPK8IP2, UTRN, SFMBT2, ANXA13, ERVFRD-1, CDR2, DCST1, LIG1, CANT1, PLAAT3, CNTNAP4, ZBTB48, TCAF2, ORC3, ZNF839, CCDC92, SGF29, LILRB3, AKAP11,
PALB2, GLYAT, ELAC2, SLC6A9, RAB23, DPM2, LGALS1, LIPE, CNIH1, TCF12, TNS1, BMPR1B, LOC101929327, TMEM238, INPP5F, APBB3, STAB2, TMEM218, MTCH1, SMURF1, FIGNL1, TMPRSS11F, CHCHD4, GJB1, SEC24A,
PRPF38B, S1PR2, TMEM163, LHFPL3, TBX6, DUSP28, AQP5, RAB29, UNC119B, GUCY2D, ELP3, PHF20, RND1, CCT5, PIGW, TBC1D23, TRUB1, GPX5, NAALADL1, NTF4, MMP27, IL6R, SMG8, SAMD11, TBC1D12,
PCSK7, TMEM150C, ELOVL4, ASB1, FOXD2, RUNDC1, RIN3, TPD52L2, TSSC4, KRT12, FFAR4, UGT2B28, PLA2G6, OCIAD1, MRPL46, GP9, CXCL16, GPX2, DRAM2, AWAT1, HS6ST1, RHOT1, PLA2G10, ME1, PCLAF,
LEPROT, RNASE2, PEAR1, PIP5KL1, PIK3C3, FASTK, PNKD, BPIFB1, NOD2, MPZL3, ADCYAP1R1, PLA1A, GPX7, PXMP4, SPSB1, CENPL, SLC5A1, NME4, SLC25A5, TMEM127, GEM, LPAR6, CRTAC1, CDKAL1, HPGDS,
DNAH10, ABCC8, ACTC1, STAT3, ZNF771, ATP6AP1, SAA1, HAS3, CIB4, TROAP, CYP4A11, CBX2, RAB34, PPM1K, SLC35B3, ABL2, OR4E2, TCP11L1, ANKK1, BECN1, ZSCAN12, TFAP2D, DAZAP2, DNTTIP2, APLP1,
SLC6A16, C1QBP, TAF1B, SALL3, KCNA7, PFN1, AXIN1, ADGRG4, TMBIM1, IRX2, LIG3, RGSL1, MBP, MTBP, NACA, PSPN, TRAK2, MBOAT1, PARN, ATP5MC3, PENK, NMNAT2, ZNF585A, SRPRB, ARPC2,
MPI, PRDX5, NDFIP2, ANXA4, TRMT6, PSMD1, GMFB, CD109, CISD1, PUS7

Low expression (327):
AGPAT1, OLFML3, RNF141, APOH, CILK1, ZIC2, IFRD2, BLNK, TMEM167B, ELAPOR1, ATF7IP, PCDHGA8, PRRT4, PLAGL1, KIRREL1, DNASE1L3, SLC35G6, EFNA1, ERLEC1, SCYL3, EXOC3L4, POLM, DNAJC28, MRPS17, BKGD,
DHRS7B, NNAT, TMEM100, ASGR2, TMC8, SQOR, EMILIN1, MIF4GD, PCNX4, CD300E, CD47, CA4, ETV4, ATAD1, CHRDL1, NUP88, SDHAF2, MACROH2A1, DIDO1, CDK5R2, AGPAT5, OOEP, METTL25B, NUP107, PDZD11,
PRDM16, MMP10, LNX2, LZTR1, UBL7, CHST9, EIF3C, SLC30A1, SLC25A23, DNAJB8, CYP2C8, IFFO2, SPON1, VPS45, GSK3B, RFC1, EPHA10, KCTD13, KCNIP3, EDARADD, DCAF12, ATN1, PARP2, ZDHHC14, B9D2,
SHTN1, CNFN, LYSMD4, USP24, TIMMDC1, BAZ1B, RRH, NPEPPS, RASSF9, MYCL, LAPTM5, NAGPA, TNRC18, INO80, BHLHA9, SMARCD1, PSMD14, FBXO21, KCTD11, SDC3, TBPL1, EP400, OR1L8, CAVIN3, SOX17,
CENPE, SYS1, CHRNE, RPE, CABP5, VSIG4, OCEL1, KCNK4, SUZ12, FYRD1, MRPS16, ST14, SNX18, SYT17, MRI1, KRT79, SIRAL2, MAFF, WDR83, ELL, H2BC17, RAC1, C11orf68, TMEM222, KDELR1,
DSN1, IGFBP4, RNF135, ATAD3A, SRRT, ERBB3, ETF1, H2AC25, CARNMT1, JAZF1, DGKH, TACC3, RBM10, IRAK1BP1, PAN3, ACADVL, SLC26A11, PABPN1, DNAI4, SLITRK5, BRWD3, MTARC1, HOXC10, SIX5, FBXO4,
PIM1, SPTBN1, CLPS, CREB3L4, NCOA1, NHLH2, TMEM47, OR51I1, CCDC125, LRPAP1, FZD7, GAPVD1, THOC1, PSD3, VOPP1, ZNF706, B2M, POFUT3, APH1B, WHR1, TRIM11, LRP1, TMEM132A, NIBAN2, KDM5B,
PLA2G2F, TEX35, VRK2, ARHGEF5, PARP6, RIMS3, TMEM116, SAXO5, UQCRC2, ARHGEF18, HS2ST1, DCTN5, PSORS1C2, NOP2, MEGF6, BCCIP, MAPK7, RPL22, SETD4, POLR2H, GNL2, SIGLECL1, GAMT, PIK3R2, ITPRIPL2,
MRPL16, HSF5, TIA1, BCO1, VPS8, PPP1R16B, DLG1, PTPRZ1, PIWIL2, TMBIM6, ELP6, OXGR1, RAP1B, CD79A, TSC2, AREG, NGEF, SORCS3, CCDC158, AMZ2, SAMD8, CSRNP3, GPR34, GLOD4, SLC38A11,
MICOS13, C3orf70, SETD3, TAF4, GLB1L2, NCKAP5, ARID4A, UACA, MMP12, DHRS11, GNAI2, FAM133B, SLC46A3, TEX56P, GPX8, ZC3H10, SDCCAG8, ARMCX1, EPHA5, PUM2, CES3, SPRY2, UNC45A, ADGRA2, LDHA,
SLC1A5, EIF3M, CNOT7, KCNF1, FKBP1A, DERL2, TTC23L, TMEM120A, NUDT3, ECRG4, MZB1, LZTS3, GNB1L, PRPF6, ARIH2, LAMC3, GNB1, RCN3, KLHL41, INHBA, FAT4, PER2, FAM161B, PABIR1, PDE5A,
CCNK, AHR, SH3RF2, DAPP1, PPA2, TBC1D20, OR51D1, HTRA3, FKBP11, ROM1, TDRD5, AQP3, SENP6, SNRNP200, ZNF658, LDB2, MFAP3, GRK4, DDX18, EHHADH, PTPN13, MFNG, COL1A2, TREM2, PCED1B,
CHMP7, ITM2C, NAGLU, MUC15, ABRAXAS1, EYA3, NARF, ZNF717, CFAP410, LSR, AGBL5, RNASEL, METAP2, SPATS2, SEMA6B, EXOC3, PCMTD2, EMSY, PIK3R6, RHOBTB3, MAMDC2, CYREN, MFN2, UBTD1, PPARGC1A,
EPB41L2, SDC2
